gamma-aminobutyric acid catabolic process (GO:0009450)
Danio rerio, FishEnrichr library GO Biological Process GeneRIF Predicted zscore

Set type: genes predicted for the term from their co-expression with genes already linked to it

Genes (72):
- dlx4b (distal-less homeobox 4b)
- dlx5a (distal-less homeobox 5a)
- shox (shox homeobox)
- tbx2b (T-box transcription factor 2b)
- sp9 (sp9 transcription factor)
- fgfrl1a (fibroblast growth factor receptor like 1a)
- ascl1a (achaete-scute family bHLH transcription factor 1a)
- id2a (inhibitor of DNA binding 2a)
- gal (galanin and GMAP prepropeptide)
- fli1 (Fli-1 proto-oncogene, ETS transcription factor)
- nanos1 (nanos homolog 1)
- cdon (cell adhesion associated, oncogene regulated)
- canx (calnexin)
- barx1 (BARX homeobox 1)
- yap1 (Yes1 associated transcriptional regulator)
- pcdh18b (protocadherin 18b)
- dlx1a (distal-less homeobox 1a)
- nr2f1a (nuclear receptor subfamily 2, group F, member 1a)
- fgf10a (fibroblast growth factor 10a)
- selenon (selenoprotein N)
- boc (BOC cell adhesion associated, oncogene regulated)
- satb2 (SATB homeobox 2)
- meis3 (myeloid ecotropic viral integration site 3)
- prdx1 (peroxiredoxin 1)
- en2a (engrailed homeobox 2a)
- tmsb4x (thymosin beta 4 X-linked)
- pdgfra (platelet-derived growth factor receptor, alpha polypeptide)
- hapln1a (hyaluronan and proteoglycan link protein 1a)
- pax9 (paired box 9)
- rpl36 (ribosomal protein L36)
- hand2 (heart and neural crest derivatives expressed 2)
- col2a1b (collagen, type II, alpha 1b)
- uqcrb (ubiquinol-cytochrome c reductase binding protein)
- epha4a (eph receptor A4a)
- hgfa (hepatocyte growth factor a)
- maptb (microtubule-associated protein tau b)
- nmu (neuromedin U)
- elocb (elongin C paralog b)
- gbx2 (gastrulation brain homeobox 2)
- fgfr2 (fibroblast growth factor receptor 2)
- ednraa (endothelin receptor type Aa)
- arhgap1 (Rho GTPase activating protein 1)
- mmp14b (matrix metallopeptidase 14b (membrane-inserted))
- gsk3ba (glycogen synthase kinase 3 beta, genome duplicate a)
- ephb4b (eph receptor B4b)
- nr2f2 (nuclear receptor subfamily 2, group F, member 2)
- fgf3 (fibroblast growth factor 3)
- flot2a (flotillin 2a)
- itga8 (integrin subunit alpha 8)
- ccdc136b (coiled-coil domain containing 136b)
- dcaf7 (ddb1 and cul4 associated factor 7)
- sox5 (SRY-box transcription factor 5)
- fzd2 (frizzled class receptor 2)
- hey1 (hes related family bHLH transcription factor with YRPW motif 1)
- bmp5 (bone morphogenetic protein 5)
- dlx6a (distal-less homeobox 6a)
- foxc1b (forkhead box C1b)
- hoxd4a (homeobox D4a)
- myo1b (myosin IB)
- grem2b (gremlin 2, DAN family BMP antagonist b)
- fzd7a (frizzled class receptor 7a)
- ajuba (ajuba LIM protein)
- ebf2 (EBF transcription factor 2)
- dlx3b (distal-less homeobox 3b)
- dlx2a (distal-less homeobox 2a)
- nr2f1b (nuclear receptor subfamily 2, group F, member 1b)
- cyp26b1 (cytochrome P450 family 26 subfamily B member 1)
- hes1 (hes family bHLH transcription factor 1)
- mdka (midkine a)
- sfrp2 (secreted frizzled-related protein 2)
- ptmab (prothymosin alpha b)
- meis1b (Meis homeobox 1 b)
